ZUP1 (zinc finger containing ubiquitin peptidase 1)
Homo sapiens, ChEA3, Enrichr query co-occurrence library

Content: the 300 genes that most often appear with the factor in gene lists submitted for enrichment analysis

Co-occurring genes (299):
AURKB, NCOA3, HOOK2, COLEC11, SAMD9L, IFIT2, STAT1, NAMPT, XAF1, EGR1, IFIT3, IFIH1, RIGI, PARP14, SOAT2, IRF1, HOOK1, EIF2AK2, DDR2, BHLHE40, RSAD2, HECA, GBP2, SAMHD1, PNPT1,
CXCL10, PDPK1, PARP9, NMI, FANCA, IFI44, HERC6, IFITM3, CTDSP2, NLRC5, PELI1, IFIT1, TNFAIP3, MXD1, ASCC3, USP18, PCDHB16, FEM1C, GBP3, SLFN5, CD274, HSPH1, PARP12, STAT2, ATF3,
LRIG1, ARRDC3, HOOK3, CDKN1A, ISG15, ARID5B, FOS, GBP4, LUC7L3, CENPE, RTP4, DHX15, PRNP, CHEK2, POLR1B, SRCAP, KLF6, IFRD1, RBBP8, ZCCHC2, TIPARP, NT5C3A, DUSP12, SERPINB8, B2M,
ZNFX1, TNFSF10, TRAFD1, CALHM6, CASP4, EPSTI1, MORC3, STK17B, PPM1K, IRF7, DDX60, DDIT4, PITRM1, NOP58, BIRC3, SGK1, LONP1, TOR1AIP1, PKN1, DDIT3, ZNF292, CITED2, KLHL24, ITM2C, ISG20,
EPRS1, CMPK2, CTSC, GTPBP4, EFNA2, CSRNP1, IFI35, CLK4, PRPF39, TRIM21, PARP8, PPY, BCLAF1, CELSR1, TOR3A, RB1CC1, SMC4, JUN, RGS2, MRPS7, FNDC3A, DTX3L, GBP7, GADD45B, NABP1,
MCM2, POLR1G, B3GNT2, IDI1, PLK2, NFIL3, SEC14L2, JAK2, SP100, TXNIP, DUSP6, RND3, CD69, SETDB2, NFKBIZ, IVNS1ABP, CLIC4, LGALS3BP, USP25, UGCG, ATM, PDCD10, TRAF3, IFNGR1, VPS54,
HNRNPU, IL15RA, CD47, PPP1R15A, CISD2, CHORDC1, NFKBIA, SLC38A1, UPP1, BTG2, DCK, ETNK1, TENT5A, RBM39, LPAR1, CD2AP, DHX36, ANTXR1, ALCAM, PAXBP1, PLA2G4A, ARID5A, G2E3, VRK1, DNPEP,
CHD6, DNAJA1, PXDN, SMIM29, DUSP5, UBE2L6, ZBTB10, TAPBP, HELZ2, AFTPH, DMTF1, OASL, OAS3, PML, PFKFB3, KTN1, MITD1, SP110, MDM4, TANK, IL6ST, SERPINI1, PIGU, WNK1, GADD45A,
BTG1, GNPDA1, IRF9, FBXO30, MED13, JUNB, THBS1, SRSF11, ABCA1, VCPIP1, BAZ2B, TMCC3, BAZ1A, FMNL2, PGF, TLR3, VEGFA, SGK3, PTGS2, TAX1BP1, AKAP13, STX11, PPA1, SLC7A11, NCOA7,
DAXX, ENPP4, ZBP1, CCND2, MKI67, DCP2, SOCS3, PNISR, TRA2A, WDR43, TMEM67, HMOX1, UTRN, HIVEP2, PTTG1, MBIP, PCMTD1, ZFP36, IL15, CWF19L2, ACTR6, DENND1B, GCA, TAF1D, CPEB4,
CPAP, ADAR, PSMB10, LY6E, OAS2, UBA7, RANBP2, DHX58, VCAN, POLR2D, TOR1AIP2, ITGA6, SASS6, MTHFD2, CHD9, IRGM, CHD1, SMC2, LGALS13, MLKL, ATRX, IER3, GPCPD1, NAA15, SESN1,
DNAJB9, PSMB9, OGFRL1, FNBP4, NAA25, JMJD1C, NR1D2, DST, NPPC, ZCCHC7, SNX10, ARRDC4, MRPS12, PHIP, BIRC2, WSB1, CENPF, SKIL, GBP5, NCAPG, ZC3HAV1, SMG1, MSMO1, NKTR
